# positive regulation of leukocyte cell-cell adhesion

Organism: Mus musculus
Source: Gene Ontology annotations
Aspect: biological process
Evidence codes: IBA biological aspect of ancestor; IEA electronic annotation; ISO sequence orthology; ISS sequence or structural similarity

Any process that activates or increases the frequency, rate or extent of leukocyte cell-cell adhesion.

Genes annotated directly (5):
- Itga4 (integrin alpha 4): involved in, ISO
- Lck (lck proto-oncogene, Src family tyrosine kinase): involved in, IEA; ISO
- Mdk (midkine): involved in, ISS; IEA; ISO
- Ptafr (platelet-activating factor receptor): involved in, ISO
- Skap1 (src family associated phosphoprotein 1): involved in, IBA; IEA; ISO

Further genes annotated to more specific terms (276):
4930438A08Rik, Abl1, Abl2, Actb, Actl6a, Actl6b, Ada, Adam8, Adk, Ager, Aif1, Alox5, Ambra1, Anxa1, Ap3b1, Ap3d1, Arid1a, Arid2, B2m, Bad, Bcl10, Bcl6, Blm, Bmi1, Brd2,
Brd4, Brd7, Btn2a2, Btnl2, Capn1, Card11, Carmil2, Cav1, Cbfb, Ccdc88b, Ccl19, Ccl2, Ccl21a, Ccl5, Ccr2, Ccr7, Cd160, Cd1d1, Cd209a, Cd209c, Cd209e, Cd244a, Cd24a, Cd27, Cd274,
Cd276, Cd28, Cd3e, Cd4, Cd40lg, Cd44, Cd46, Cd47, Cd5, Cd55, Cd55b, Cd59a, Cd59b, Cd6, Cd74, Cd80, Cd81, Cd83, Cd86, Chst2, Chst4, Coro1a, Cyld, Cyrib, Dhps,
Dnaja3, Dock8, Dpp4, Dusp10, Efnb1, Efnb2, Efnb3, Egr3, Elane, Ep300, Epha4, Ephb4, Ephb6, Epo, Ets1, Fadd, Fbxo38, Fcho1, Flot2, Foxo3, Foxp3, Fut4, Fut7, Gata3, Gcnt1,
Gimap3, Gimap5, Gli3, Gp1ba, Gpam, Gpr65, Grb2, H2-Aa, H2-Ab1, H2-DMa, H2-DMb1, H2-DMb2, H2-Ea, H2-Eb1, H2-Oa, H2-Ob, Has2, Havcr2, Hes1, Hlx, Hmgb1, Hsp90aa1, Hspd1, Hsph1, Icam1,
Icos, Icosl, Ifng, Igf1, Igf2, Igfbp2, Ihh, Ikzf1, Il12a, Il12b, Il12rb1, Il12rb2, Il15, Il18, Il1a, Il1b, Il1rl2, Il2, Il21, Il23a, Il23r, Il2ra, Il2rg, Il36b, Il4,
Il4i1, Il4ra, Il6, Il6st, Il7, Il7r, Irak1, Irf1, Irgm1, Itgal, Itgb2, Itpkb, Jak2, Jak3, Kat5, Klhl22, Klhl25, Lao1, Lef1, Lep, Lgals1, Lgals8, Lgals9, Malt1, Mir326,
Nck1, Nck2, Nckap1l, Nfat5, Nfkbid, Nfkbiz, Nkap, Nlrp3, Nr4a3, Nr5a2, Opa1, Pawr, Pbrm1, Pck1, Pdcd1lg2, Phf10, Pik3r6, Pnp, Ppp3ca, Prkaa1, Prkcq, Prkcz, Ptpn22, Ptprc, Pycard,
Rag1, Rara, Rasal3, Rasgrp1, Rela, Rhoa, Rhoh, Ripk2, Rps3, Runx1, Runx3, Sart1, Sash3, Sele, Selenok, Sell, Selp, Shb, Shh, Sirpa, Sirpb1a, Sirpb1b, Skint1, Slamf1, Slc4a1,
Slc7a1, Smarca2, Smarca4, Smarcb1, Smarcc1, Smarcc2, Smarcd1, Smarcd2, Smarcd3, Smarce1, Socs1, Socs5, Sox12, Sox13, Sox4, Spn, Spta1, St3gal4, Stat5a, Stat5b, Syk, Tespa1, Tfrc, Tgfb1, Tgfbr2,
Thy1, Tnf, Tnfrsf13c, Tnfrsf14, Tnfsf11, Tnfsf13b, Tnfsf14, Tnfsf4, Tnfsf9, Traf6, Tyk2, Ufl1, Vav1, Vcam1, Vnn1, Vsir, Vtcn1, Xbp1, Xcl1, Ywhag, Zap70, Zbtb1, Zbtb7b, Zfp609, Zmiz1,
Zp3

Identifier: GO:1903039
Synonyms: positive regulation of leukocyte adhesion; positive regulation of leukocyte cell adhesion; up regulation of leukocyte adhesion; up regulation of leukocyte cell adhesion; up regulation of leukocyte cell-cell adhesion; up-regulation of leukocyte adhesion
Parent terms: is a positive regulation of cell-cell adhesion; is a regulation of leukocyte cell-cell adhesion
Regulates: positively regulates leukocyte cell-cell adhesion
Child terms with annotated genes: positive regulation of T cell activation (253); positive regulation of monocyte aggregation (3); positive regulation of leukocyte adhesion to vascular endothelial cell (30)
